Organism: Homo sapiens
Source: GeneSigDB
Tissue: Leukemia
Study organism: Human
Platform: affy_HuGeneFL
Source paper: PMID 12893766, Table11

Genes (64):
AHR, ANXA1, APP, ASAH1, BIRC5, BTG1, CEBPA, CES1, CKAP4, COL4A2, CORO1A, CTSB, CTSD, CXCL8, CYBB, ELANE, FKBP5, GAL, GLUL, GPI, GPNMB, GZMA, HINT1, IFI30, IL32,
JUNB, LSP1, LYST, LYZ, MCAM, MEF2C, MNDA, MPO, NEU1, NFKBIE, NR2F6, PECAM1, PPP5C, PRCC, PRKCA, PRTN3, PSME2, RAB27A, RAB31, RNASE3, S100P, SELPLG, SERPINB2, SIRPA, SLC20A1,
SLC29A1, SMOX, SOX4, SPI1, SRF, SRGN, SRPK1, STIP1, SUCLG1, TAP1, TMSB10, UBE4A, VAT1, ZYX

Signature: Leukemia_Park03_72genes
Table 1.Genes modulated by both PML/RAR? and PLZF/RAR? * Probability of a false positive on individual genes using Student t test is reported as P value. † Mean fold changes were calculated using a simple division of raw expression values between experimental sample and control.
